RXFP4 IDG GPCR ARCHS4 coexpression
Homo sapiens, Enrichr library ARCHS4 IDG Coexp

Set type: genes whose expression correlates most with the named gene across public RNA-seq samples
Resource: http://amp.pharm.mssm.edu/archs4

Genes (299):
RPS25, KCND1, RP11-159D12.5, RPSAP13, RPS27P29, OR7E66P, ZNF213, PTMAP5, SH3GL1P1, SH3YL1, AC008155.1, RPL5P27, CTB-95D12.1, GNL2, LRRC9, PTMAP4, COX18, NPAP1P2, RPL34P26, CCDC138, CDH12P1, RPL21P12, TEPSIN, IFT172, AP000687.1,
RPL30P12, EEF1AKMT2, RP11-325O24.5, EEF1A1P41, UBXN7, ZNF415, RPS24P6, COPS9, CALM1P1, AC092933.4, GPX7, RP11-277I20.3, CFAP57, SRY, OGFOD2, RPS17P1, KATNAL1, RPL7AP10, CDH12P4, TECTA, RPL36AP55, SYT10, ZNF630, RPL21P10, LRRCC1,
KCNE4, SDCCAG8, TSR3, CIB2, BOC, ZNF257, RPL5P33, ADAMTS7P4, RPL21P112, RP11-155G14.1, LINC00933, FBXO10, ABCC10, ZDHHC24, NSRP1P1, MCF2L, RP11-537E18.1, ZFAND3, INCA1, RP11-478C6.4, CMAS, IL17RD, PRSS33, FLAD1, ERICH6B,
ZNF431, CCDC74BP1, CDH12P3, RP5-850E9.3, RP11-489M13.1, BRF1, TRMT112P6, ATP5MC2P4, CTD-2312P21.1, CFAP74, GS1-393G12.13, RP11-974F13, CDC42EP4, FEZF2, POMGNT2, RPL22P19, RPL5P28, TPTE2P1, BNIP3P37, PRRT1, ANKRD16, ABHD17B, C1RL, PPP1R3G, AC109829.1,
UBE3A, FAM171A1, MROH7-TTC4, HDAC4, TBC1D22B, RP11-1396O13.1, DLK1, HDHD3, RPL21P136, CDK13, RPS12, PTGES3P1, SAMD14, RAD50, RP11-429A20.2, LRP2BP, COL25A1, TMEM175, SPATA12, RPS3AP32, NT5DC1, SIX5, RP11-158N24.1, ALG2, SFT2D3,
RPSAP73, ZFTRAF1, ZNF653, UPF3AP3, VAC14, HMGB1P45, RPL17P20, PATL1, ANO8, FKBP7, AC005229.5, ATP5F1AP10, NECTIN1, TAMM41, RPL5P7, CHMP1A, RHEB, SOX3, TSPAN11, SSC4D, TPT1P10, HNRNPA1P54, CTD-2218G20.1, ZFHX2, RP11-395C3.1,
FZD1, DNAH1, ZBED6, ARHGAP42P5, FCAR, ZNF511, ABCG4, RPL5P20, ACSS1, RP11-706O15.8, NUAK2, NPM1P17, RNF187, AL691477.1, PDLIM7, HSPD1P9, RP11-667M19.1, TTLL2, STEEP1, RP11-45P15.2, RP11-55K22.2, RP11-296E7.1, AP001052.1, BLZF1, SDC2,
C1QTNF5, KMT2E, AC005262.4, RP11-53I6.1, RPS3AP6, LENG9, RPSAP24, AC012065.5, MRPL40, GSTM1, GOLGA6L4, NEMF, HDX, ZFAT, CTC-209L16.1, LIN28B, RPL6P7, AC105402.2, RP11-588L15.1, HEXIM2, YME1L1, MTND1P22, ZNF581, PRDM16, CTC-479C5.11,
GSPT1, RPL26P3, OR11A1, CFAP53, LHFPL5, ARK2C, MSRB2, GNMT, NACAD, UBBP2, STX10, ATP5MC2P1, TRAPPC13P1, ARHGEF17, RPS10P20, CMTM5, PRKCG, SEPTIN14, TAF8, COL9A2, AC096649.1, RPS20P21, AFG2A, KREMEN1, NECTIN4-AS1,
RAC3, ZNF789, TERF1P4, RP11-134F2.7, SBK1, CTNNBIP1, AP000797.1, TRIM56, HNRNPA1P9, HMGB3P20, LAGE3, RPS15AP40, UCK2, SPATA7, TSGA10, AL022237.3, AC133644.3, CTC-470C15.1, RP1-249H1.3, POLR1H, ZCWPW2, ST13P4, RP11-58A11.2, RP1-127B20.4, NRM,
RPS15AP12, AC004129.9, DAP3P2, MAGEA10, PYROXD2, HMGB1P16, SH3BP5L, KDELR1, NFATC4, CTD-3105H18.5, RPL17P11, POLR3GL, RPL23AP11, AC008759.1, ZNF101, RP11-83M16.1, IPO7P1, RPL35AP26, KDM3A, RP4-682E18.1, AC068522.4, AC073465.3, TMEM150B, CASP16P, ZNF608,
FAM181A, CTB-63M22.1, MTHFSD, SUPT16HP1, RP11-321C24.4, RP11-402G3.4, IDO2, CPM, TXNRD3, SH2B1, DCPS, NIT1, BCLAF1P1, RP11-124L9.2, RP11-613H2.2, MECOM, RPL7AP71, PTMAP2, HNRNPA1P57, RSPH3, WDR97, RPL27AP8, FRZB, HTR7P1
